PMC9975294-mmc3.xlsx-Silent TPIT Velocity Genes-Gene TBX19
Homo sapiens, Enrichr library Rummagene transcription factors

Study: PMC9975294
Set type: gene sets mined from supplementary tables of open-access papers
Resource: https://rummagene.com/

Genes (107):
INPP4B, NR1D2, CALR, TIGAR, ABCA1, SLC38A11, TBX19, HPN, RADX, F3, SMARCA1, H3-3A, MIDN, RGS4, MKNK2, ACSL3, CCND2, SKAP1, CITED1, TMOD1, H3-5, FKBP5, KCNIP1, RPL31, SCGN,
SAMD11, SBNO2, LDLR, STMN2, JUND, NAMPT, EEF1A2, DBI, GAP43, CXXC5, ID4, ZNF536, ETS2, UBC, ERICH3, ATP8A2, TMEM41B, FOSB, ATF3, OGFRL1, BHLHE40, GPX3, ATP5ME, PEG10, ELL2,
SREBF1, GRK5, MCL1, FADS1, NFIL3, DDIT3, MAP3K14, FASN, CDH1, ZNF189, PON3, CELF4, SERPINB1, SKIL, ESM1, RHOU, FAM13C, UQCRQ, C2CD4A, PER3, COL11A1, NEUROD1, TSC2, EZR, KCNK1,
LMNA, SEPTIN11, CHKA, USH1C, FADS2, INSR, GFOD1, CNKSR3, PTP4A2, NECAB1, POLR3A, RHOBTB3, BTG2, ONECUT2, GPM6A, LRRN3, YBX3, PET100, SLC7A11, KLF10, HTRA1, BCL6, ARID5B, RNF19A, KCNJ6,
SLC9B2, METRN, ACSL1, FOS, SERTAD3, NFKBIA, PTOV1
